Organism: Rattus norvegicus
Source: Gene Ontology annotations
Aspect: molecular function
Evidence codes: IEA electronic annotation; ISO sequence orthology

Genes annotated directly (3):
- Foxm1 (forkhead box M1): enables, ISO
- Gsn (gelsolin): enables, ISO
- Sack1b (scaffolding CK1 anchoring protein B): enables, IEA; ISO

GO term: phosphatidylinositol 3-kinase catalytic subunit binding
Binding to the catalytic subunit of a phosphatidylinositol 3-kinase. The catalytic subunit catalyzes the addition of a phosphate group to an inositol lipid at the 3' position of the inositol ring.
Identifier: GO:0036313
Synonyms: PI3K catalytic subunit binding
Parent terms: is a kinase binding; is a phosphatidylinositol 3-kinase binding
